# interaction with host/environment: abnormal

Organism: Nakaseomyces glabratus CBS 138
Source: Candida Genome Database phenotype annotations

Processes relating to interaction with the environment or with a host organism.

Genes whose perturbation gives this phenotype (10):
- FUS3 (mitogen-activated serine/threonine-protein kinase FUS3): null, haploid, classical genetics, fails to induce hyphal growth in inter-species interaction with C. albicans PMID:41308648
- KSS1 (mitogen-activated serine/threonine-protein kinase KSS1): null, haploid, classical genetics, fails to induce hyphal growth in inter-species interaction with C. albicans PMID:41308648
- YHI1: null, haploid, classical genetics, fails to induce hyphal growth in inter-species interaction with C. albicans PMID:41308648
- GPA1 (guanine nucleotide-binding protein subunit alpha): null, haploid, classical genetics, fails to induce hyphal growth in inter-species interaction with C. albicans PMID:41308648
- SNF6 (Snf6p): null, haploid, classical genetics, elevated IL-1beta secretion in macrophages PMID:38632999
- STE12: null, haploid, classical genetics, fails to induce hyphal growth in inter-species interaction with C. albicans PMID:41308648
- EPA1 (EPA1): overexpression, haploid, classical genetics, elevated IL-1beta secretion in macrophages PMID:38632999
- GPR1 (Gpr1p): null, haploid, classical genetics, fails to induce hyphal growth in inter-species interaction with C. albicans PMID:41308648
- SNF2 (SWI/SNF catalytic subunit SNF2): null, haploid, classical genetics, elevated IL-1beta secretion in macrophages PMID:38632999
- SNF5 (Snf5p): null, haploid, classical genetics, elevated IL-1beta secretion in macrophages PMID:38632999
